transcription factor TFIIK complex
Saccharomyces cerevisiae S288C, Gene Ontology annotations

A transcription factor complex that forms part of the holo TFIIH complex. In Saccharomyces/human, TFIIK contains Ccl1p/Cyclin H, Tfb3p/MAT1 and Kin28p/CDK7.

Identifier: GO:0070985
Synonyms: TFIIK complex
Parent terms: is a RNA polymerase II transcription regulator complex; part of transcription factor TFIIH holo complex
Aspect: cellular component
Evidence codes: IBA biological aspect of ancestor; IDA direct assay; IEA electronic annotation

Genes annotated directly (3):
- KIN28 (TFIIH complex serine/threonine-protein kinase subunit KIN28): part of, IDA PMID:11839796; IDA PMID:19818408; IEA; IBA
- TFB3 (TFIIH/NER complex subunit TFB3): part of, IDA PMID:11839796; IDA PMID:19818408; IEA
- CCL1 (TFIIH complex kinase subunit CCL1): part of, IDA PMID:11839796; IDA PMID:19818408; IEA; IBA
